# long-chain fatty acid metabolic process (GO:0001676)

Organism: Caenorhabditis elegans
Source: WormEnrichr library GO Biological Process AutoRIF Predicted zscore
Set type: genes predicted for the term from their co-expression with genes already linked to it

Genes (200):
F38B6.4, dhcr-24, sptl-2, C38H2.2, F56D5.6, Y7A5A.1, tmem-135, ptr-14, gta-1, Y32F6A.4, T08B1.1, pho-1, T16G12.1, ZK1321.4, ugt-17, pqn-22, strt-10, atic-1, tre-4, T21C9.6, mans-2, nkb-3, papl-1, spl-1, F07A11.4,
pes-7, pbo-4, nep-22, ipla-7, abhd-3.2, pmt-1, dec-7, bcat-1, hrg-11.3, F21D5.3, spin-1, xdh-1, ctsa-3.1, inx-16, bar-1, sptl-1, tyr-4, nspg-7.1, ifb-2, F56F10.1, exc-15, nhr-27, hmit-1.3, nhx-2, smd-1,
pmt-2, clec-160, acs-14, K09E2.3, csq-1, T28F3.8, nhx-8, dhs-28, trak-1, pacs-1, act-5, idhg-2, aagr-2, cept-1, R10H10.3, lys-8, K04A8.1, tba-4, spig-11, lbp-6, hpd-1, Y32F6B.1, mct-4, kola-5, kcc-2,
pgp-3, rskn-2, ptr-13, itx-1, pmp-4, ZK1320.3, ptr-21, clh-1, hum-8, atn-1, pfas-1, F46H5.7, tre-3, clec-56, cgr-1, pxmp-4, ifb-1, gldc-1, AC3.5, Y16B4A.2, dsc-4, cpna-1, abt-4, C49A9.2, bgal-2,
kola-2, F55H12.3, gas-1, R07E3.1, vha-6, Y54F10AM.8, maph-1.1, far-8, acox-1.4, nspg-13, C26B9.5, nspg-10, gtl-1, ent-7, ipgm-1, tdo-2, C23H3.2, ctsa-2, gst-27, zmp-4, eppl-1, C14H10.3, mct-3, R09H10.5, pcp-2,
vha-20, T10B5.7, mua-6, asp-2, C05D12.3, pept-1, pcp-1, T02C5.1, ttr-46, bas-1, lec-5, gcst-1, gba-1, dct-6, Y43C5A.2, fshr-1, scav-1, tyr-6, asp-5, ads-1, glt-1, C05D2.8, zipt-2.1, apy-1, K12H4.7,
asp-3, itr-1, adt-2, Y49E10.18, ptr-24, haf-9, klf-1, acds-10, haf-4, F49E2.2, nspg-6, F09B12.3, ampd-1, gcp-2.1, hrg-11.4, fard-1, elo-2, got-1.2, irg-7, C31H5.6, cnnm-2, dhs-3, math-26, nrfl-1, fat-6,
srdh-1, acs-5, ges-1, aagr-1, catp-7, enpp-1, vha-11, vha-16, ttr-18, nep-17, Y102A11A.3, F35C8.5, sma-10, del-6, R09F10.1, fdr-1, smp-2, cest-4, B0303.11, acl-7, hpo-34, cpz-2, pcp-3, cah-3, C18B2.5
